# Erythrocyte Count

Organism: Homo sapiens
Source: Harmonizome dataset dbGAP Gene-Trait Associations
Set type: trait
Association: gene-trait associations curated from genetic association studies
Measurement: genetic association by data aggregation from genome-wide association and other genetic association studies

The number of red blood cells per unit volume in a sample of venous blood. (Experimental Factor Ontology, EFO_0004305)

Genes (115):
TFR2, ZAN, FSTL4, METTL21C, OLAH, MOB3B, ERG, GRXCR1, MEAF6, DAO, HGF, OR11H4, NLRC5, CD200R1, ST8SIA2, CLVS1, GLDC, CSMD1, SLC16A9, RAB7A, GLYR1, SMOC1, PPFIBP2, WNT3, LRMDA,
USH2A, TRAPPC8, OR2L13, MAEL, ALX4, PPL, ZHX2, NRG3, PRDM16, BANK1, SPRED2, CCDC175, CAB39L, PTPRD, UBN1, ZNF423, LOC100287651, DYNC1I1, ARHGAP15, DPYSL2, PNMA2, ZFP64, DNAJC5B, CSMD3, SMARCA2,
HPD, DAAM2, RIN2, PCDH15, EBF1, ZNF709, FHIT, ZNF702P, RGS5, SLC30A8, NFASC, ABCA13, FOXJ3, BAALC, MAGI1, SYNE1, ABCC4, JOSD2, ASPDH, NELL1, PACSIN1, TUBGCP6, SLCO3A1, GYPC, FAF2,
CRACD, PRKG1, OR2M2, GSAP, DLC1, DLG1, BSPRY, AGBL1, CMTM7, PARVB, GUCY1A2, MPPED1, GRB14, PCP4, DGKB, PCCA, ZFYVE9, DOCK9, ZNF525, GPHB5, TENM2, CNTN4, IRF2, KCNIP1, STK24,
KCNJ15, TOR3A, HIVEP2, NPAS2, TBC1D2, NEGR1, KCNQ3, AVL9, LGR6, NFXL1, PPM1L, VAMP4, NEDD1, GNB1L, CD86
